Structure: nictitating membrane
Species: Mus musculus
Database: Alliance of Genome Resources curated wild-type expression
Identifier: EMAPA:38293
Parent terms: is a eyelid
Aspect: anatomical structure

Genes expressed here (3):
- Mki67 (antigen identified by monoclonal antibody Ki 67): (TS23, immunohistochemistry) PMID:38921483
- Cdh1 (cadherin 1): (TS23, immunohistochemistry) PMID:38921483
- Fgfr2 (fibroblast growth factor receptor 2): (TS23, RNA in situ) PMID:38921483
